Organism: Dictyostelium discoideum
Source: Gene Ontology annotations
Aspect: biological process
Evidence codes: IBA biological aspect of ancestor; IEA electronic annotation

Genes annotated directly (3):
- selk (selenoprotein K): involved in, IBA
- DDB_G0281489 (hypothetical protein): involved in, IEA; IBA
- DDB_G0280235 (DUF1682 family protein): involved in, IEA

GO term: endoplasmic reticulum calcium ion homeostasis
Any process involved in the maintenance of an internal steady state of calcium ions within the endoplasmic reticulum of a cell or between the endoplasmic reticulum and its surroundings.
Identifier: GO:0032469
Synonyms: calcium ion homeostasis in endoplasmic reticulum; calcium ion homeostasis in ER; endoplasmic reticulum calcium ion concentration regulation; ER calcium ion concentration regulation; ER calcium ion homeostasis; regulation of calcium ion concentration in endoplasmic reticulum
Parent terms: is a intracellular calcium ion homeostasis
